chromatin
Sus scrofa, Gene Ontology annotations

The ordered and organized complex of DNA, protein, and sometimes RNA, that forms the chromosome.

Identifier: GO:0000785
Parent terms: is a cellular anatomical structure; part of chromosome
Child terms with annotated genes: histone acetyltransferase complex (78); nucleosome (84); euchromatin (39); heterochromatin (60); perichromatin fibrils (4); Swi5-Sfr1 complex (2); HULC complex (3); Set3 complex (2); FACT complex (4); CENP-A containing chromatin (2); Rpd3L-Expanded complex (2); SWI/SNF superfamily-type complex (77); Sin3-type complex (10)
Aspect: cellular component
Evidence codes: IBA biological aspect of ancestor; IDA direct assay; IEA electronic annotation; ISS sequence or structural similarity

Genes annotated directly (10):
- AR (androgen receptor): is active in, IBA | located in, ISS
- HMGB1 (high mobility group box 1): located in, IDA (part of thymus) PMID:2465778; IDA (part of thymus) PMID:3571199; IEA
- HMGB2 (high mobility group box 2): located in, IDA (part of thymus) PMID:2465778; IDA (part of thymus) PMID:3571199; IEA
- KAT5 (lysine acetyltransferase 5): is active in, IEA | located in, IEA
- MAGED1 (MAGE family member D1): located in, ISS
- POLR1A (RNA polymerase I subunit A): part of, IEA
- POU5F1 (POU class 5 homeobox 1): located in, IEA; ISS
- PPP1R10 (protein phosphatase 1 regulatory subunit 10): is active in, ISS; IBA; IEA | located in, ISS; IEA
- PPP2CA (protein phosphatase 2 catalytic subunit alpha): is active in, ISS; IEA
- PPP2R1A (protein phosphatase 2 scaffold subunit Aalpha): is active in, IEA; ISS

Genes annotated directly: located in, IEA (194):
GABPA, MACROH2A1, CAMTA2, NEDD4, CCAR2, CDK4, HSF4, A0A287AM16, SOX18, FANCA, FANCG, LHX3, EME1, WDR82, HDAC1, FANCE, PPP4R2, CBX7, ZNF618, FAAP20, RCC1, HMGN4, TOX4, FIZ1, FER,
SMAD4, SETD3, PPP4R3B, PCGF2, HIF1A, RXRA, KIF22, HMGN1, LOXL2, SMCR8, MYOD1, MYOCD, FANCC, SPIN4, KLHDC3, DPF2, SETD5, HPF1, HLCS, DLX5, H2AX, CREB1, LOC100359361, E2F4, SETD1A,
RAD51AP1, GATA5, PAX6, BPTF, NCOA3, THAP5, PHOX2B, SRF, NHLH2, AKAP8L, NACC2, POU4F1, H1-3, MSH6, TIMELESS, BANF1, CREBBP, HIF3A, DFFB, CBX1, POGZ, FBH1, HDAC2, CASZ1, COPS5,
CALCOCO1, HMGA1, SMC3, ARID1A, PBXIP1, SFPQ, IRF1, PLK1, LOC100624295, SUV39H2, NR0B2, CDK2AP1, GATA3, FANCL, UBR2, FAAP100, NFATC2, ARRB1, CREB3L1, WDR43, FANCM, DDX11, PRDM10, RAD54L2, A0A8W4FHB9,
RAN, XRCC1, TAF5, CHMP2A, SP1, SRCAP, SATB1, SLX4, SMARCD3, MTBP, NIPBL, POLE3, ORC3, ZBTB46, PPARD, RELA, HAND2, MIXL1, DVL3, TAF4, MXD1, SIRT7, FANCF, WAPL, ATF2,
MACROH2A2, HMGA2, E2F1, KMT2E, AHCTF1, RUNX3, MECP2, UPF1, RIF1, PRAME, CHAF1B, THAP7, SPRTN, ORC5, TIPIN, RFX3, RARG, ASCL5, SNAI2, EGR1, MBD2, LDB1, FANCB, UBR5, RELB,
HMGN2, PARP1, A0A287A617, CENPS, DDX23, MBD3, HMGN3, IPO4, GATA4, CCND2, SLF2, ZMYND8, FOXD3, NRIP1, FOXH1, LEMD2, PINK1, APTX, NR1D1, HAT1, PAWR, ISL1, FAAP24, TAL1, ETV3,
COPS9, NFE2L2, SRPK1, H2AL1Q, SMAD2, TGM2, NCOA1, NR1H3, PHOX2A, H1-0, RARA, TRIM28, CHEK1, RAD21, HNRNPL, HTRA2, ORC2, UHRF1, NFATC1

Genes annotated directly: is active in, IBA | located in, IEA (31):
- ASF1A (anti-silencing function 1A histone chaperone)
- CHAF1A (chromatin assembly factor 1 subunit A)
- DFFA (DNA fragmentation factor subunit alpha)
- DSCC1 (DNA replication and sister chromatid cohesion 1)
- EHMT2 (euchromatic histone lysine methyltransferase 2)
- ESCO1 (establishment of sister chromatid cohesion N-acetyltransferase 1)
- ESR1 (estrogen receptor 1)
- FAM111A (FAM111 trypsin like peptidase A)
- FAM47E (family with sequence similarity 47 member E)
- HIRA (histone cell cycle regulator)
- KDM1A (lysine demethylase 1A)
- KDM4C (lysine demethylase 4C)
- LOC102159861 (sister chromatid cohesion protein PDS5 homolog A)
- MAU2 (MAU2 sister chromatid cohesion factor)
- MEN1 (menin 1)
- NCOR1 (nuclear receptor corepressor 1)
- NCOR2 (nuclear receptor corepressor 2)
- OBI1 (ORC ubiquitin ligase 1)
- OIP5 (Opa interacting protein 5)
- PDS5B (PDS5 cohesin associated factor B)
- PMCH (pro-melanin concentrating hormone)
- SMARCA1 (SWI/SNF related, matrix associated, actin dependent regulator of chromatin, subfamily a, member 1)
- SMARCA4 (SWI/SNF related, matrix associated, actin dependent regulator of chromatin, subfamily a, member 4)
- STAG1 (STAG1 cohesin complex component)
- STAG2 (STAG2 cohesin complex component)
- STAG3 (STAG3 cohesin complex component)
- TBX6 (T-box transcription factor 6)
- TCF12 (transcription factor 12)
- TCF3 (transcription factor 3)
- TCF7L2 (transcription factor 7 like 2)
- TP63 (tumor protein p63)

Genes annotated directly: is active in, IBA (99):
- A0A287A468
- A0A287A550
- A0A287AC28
- A0A287BC38
- A0A287BRG1
- A0A4X1U5U3
- A0A5G2QK72
- A0A8W4FG93
- A0A8W4FPJ7
- AKIRIN1 (akirin 1)
- AKIRIN2 (akirin 2)
- ALKBH7 (alkB homolog 7)
- BRD4 (bromodomain containing 4)
- BRDT (bromodomain testis associated)
- CBX6 (chromobox 6)
- CDCA5 (cell division cycle associated 5)
- CHD2 (chromodomain helicase DNA binding protein 2)
- CHD3 (chromodomain helicase DNA binding protein 3)
- CHD5 (chromodomain helicase DNA binding protein 5)
- CHD6 (chromodomain helicase DNA binding protein 6)
- CHD7 (chromodomain helicase DNA binding protein 7)
- EHMT1 (euchromatic histone lysine methyltransferase 1)
- EOMES (eomesodermin)
- ESCO2 (establishment of sister chromatid cohesion N-acetyltransferase 2)
- ESR2 (estrogen receptor 2)
- ESRRA (estrogen related receptor alpha)
- ESRRG (estrogen related receptor gamma)
- F1SHL4
- FAM111B (FAM111 trypsin like peptidase B)
- HNRNPD (heterogeneous nuclear ribonucleoprotein D)
- HNRNPDL (heterogeneous nuclear ribonucleoprotein D like)
- HR (HR lysine demethylase and nuclear receptor corepressor)
- I3LDQ8
- JARID2 (jumonji and AT-rich interaction domain containing 2)
- JMJD1C (jumonji domain containing 1C)
- KAT6A (lysine acetyltransferase 6A)
- KAT7 (lysine acetyltransferase 7)
- KDM3A (lysine demethylase 3A)
- KDM3B (lysine demethylase 3B)
- KDM4A (lysine demethylase 4A)
- KDM4B (lysine demethylase 4B)
- KDM5A (lysine demethylase 5A)
- KDM5B (lysine demethylase 5B)
- KDM5C (lysine demethylase 5C)
- KDM5D
- LOC100624836 (protein FAM47E pseudogene)
- LOC106506652 (putative testis-specific Y-encoded-like protein 3)
- MGA (MAX dimerization protein MGA)
- MIS18A (MIS18 kinetochore protein A)
- NAP1L1 (nucleosome assembly protein 1 like 1)
- NAP1L2 (nucleosome assembly protein 1 like 2)
- NAP1L3 (nucleosome assembly protein 1 like 3)
- NAP1L4 (nucleosome assembly protein 1 like 4)
- NR3C1 (nuclear receptor subfamily 3 group C member 1)
- NR3C2 (nuclear receptor subfamily 3 group C member 2)
- NR6A1 (nuclear receptor subfamily 6 group A member 1)
- NSD1 (nuclear receptor binding SET domain protein 1)
- NSD2 (nuclear receptor binding SET domain protein 2)
- NSD3 (nuclear receptor binding SET domain protein 3)
- PIAS1 (protein inhibitor of activated STAT 1)
- PIAS2 (protein inhibitor of activated STAT 2)
- PIAS3 (protein inhibitor of activated STAT 3)
- PIAS4 (protein inhibitor of activated STAT 4)
- PRR3 (proline rich 3)
- RB1 (RB transcriptional corepressor 1)
- RBL1 (RB transcriptional corepressor like 1)
- RBL2 (RB transcriptional corepressor like 2)
- SIN3A (SIN3 transcription regulator family member A)
- SIN3B (SIN3 transcription regulator family member B)
- SMARCA5 (SWI/SNF related, matrix associated, actin dependent regulator of chromatin, subfamily a, member 5)
- SMARCAD1 (SWI/SNF-related, matrix-associated actin-dependent regulator of chromatin, subfamily a, containing DEAD/H box 1)
- SMC2 (structural maintenance of chromosomes 2)
- STBD1 (starch binding domain 1)
- TARDBP (TAR DNA binding protein)
- TBR1 (T-box brain transcription factor 1)
- TBX1 (T-box transcription factor 1)
- TBX10 (T-box transcription factor 10)
- TBX15 (T-box transcription factor 15)
- TBX18 (T-box transcription factor 18)
- TBX19 (T-box transcription factor 19)
- TBX20 (T-box transcription factor 20)
- TBX21 (T-box transcription factor 21)
- TBX22 (T-box transcription factor 22)
- TBX4 (T-box transcription factor 4)
- TBX5 (T-box transcription factor 5)
- TCF7L1 (transcription factor 7 like 1)
- TP53 (tumor protein p53)
- TP73 (tumor protein p73)
- TRIM24 (tripartite motif containing 24)
- TRIM33 (tripartite motif containing 33)
- TRIM66 (tripartite motif containing 66)
- TSPYL1 (TSPY like 1)
- TSPYL2 (TSPY like 2)
- TSPYL4 (TSPY like 4)
- TSPYL5 (TSPY like 5)
- VRTN (vertebrae development associated)
- ZMIZ1 (zinc finger MIZ-type containing 1)
- ZMIZ2 (zinc finger MIZ-type containing 2)
- ZNF662 (zinc finger protein 662)

Genes annotated directly: is active in, IEA (34):
NELFE, IRF3, ZNF76, FIGNL1, KMT5A, INTS6, SIRT6, VDR, JUN, HLTF, ARX, RHNO1, NANOG, HDAC3, PRKAA1, ARK2N, PRKDC, INTS8, MSL2, NFKB1, ZNF800, TLE3, PPHLN1, NMNAT1, MYC,
TNRC18, MLXIPL, MPHOSPH8, CTPS1, EP300, TASOR2, MORC3, JAK2, ARMC5

Genes annotated directly: is active in, IBA; IEA (4):
BRD2, BRD3, GLYR1, PGR

Further genes annotated to more specific terms (253):
A0A287A1S9, A0A287A7M6, A0A287A7T3, A0A287B5T7, A0A287BKF7, A0A4X1U928, A0A5G2R2P2, A0A5G2RG11, A0A8D1A1R6, A0A8W4F948, A0A8W4FA99, A0A8W4FCQ5, A0A8W4FFW1, A0A8W4FJ90, A0A8W4FKF4, A0A8W4FM65, A0A8W4FQI9, ACRBP, ACTB, ACTBL2, ACTE1, ACTL6A, ACTL8, ACTR5, ACTR6,
AFF4, ALKBH1, ANAPC7, ANP32E, ARID1B, ARID2, ATRX, ATXN7L3, BACC1, BAZ1A, BAZ1B, BCAS3, BCL11A, BCL11B, BCL7A, BCL7B, BCL7C, BEND3, BICRA, BRD1, BRD8, BRD9, BRMS1, BRMS1L, BRPF1,
BRPF3, CBX2, CBX3, CBX5, CDK2AP2, CDKN2A, CECR2, CENPA, CENPB, CENPC, CFDP1, CHD4, CHRAC1, CTNNB1, CTR9, DDX21, DEK, DHX9, DMAP1, DNMT1, DNMT3A, DNMT3L, DR1, ELL, ENY2,
EP400, EPC1, EPC2, EXOSC3, EXOSC4, F2Z581, F2Z5K9, FOXC1, G2E3, GATAD2A, GATAD2B, H1-10, H1-6, H1-8, H2AB2, H2AC1, H2AC12, H2AC14, H2AC18, H2AC20, H2AC21, H2AC25, H2AC4, H2AC6, H2AC7,
H2AJ, H2AZ1, H2AZ2, H2BC1, H2BC11, H2BC18, H2BC2, H2BC21, H2BC26, H2BC5, H2BC8, H2BK1, H2BL1, H3-3A, H3C14, H3C4, HCFC1, HELLS, HMGXB4, HP1BP3, ICE1, ICE2, ID2, IKZF1, INCENP,
ING1, ING2, ING3, ING5, INO80, INO80B, INO80C, INO80D, INO80E, IRF4, JADE1, JADE2, JADE3, K7GKB8, KANSL1, KANSL1L, KANSL2, KANSL3, KAT14, KAT2A, KAT2B, KAT6B, KAT8, KDM1B, KMT5C,
LOC100155267, LOC100623116, LRWD1, LUZP1, MBIP, MBTD1, MCRS1, MEAF6, MMS22L, MORC2, MORF4L2, MRGBP, MSL1, MSL3, MTA1, MTA2, MTA3, MYBBP1A, NEFH, NFRKB, NOP53, NR1H4, NUFIP1, OGT, P62802,
PADI2, PBRM1, PELP1, PHF10, PHF12, PHF20, PHF20L1, POLE4, POLR2A, POU4F2, PRM1, RBBP4, RBBP7, RNF20, RNF40, RRP8, RSF1, RUVBL1, RUVBL2, SALL1, SALL4, SAP130, SFR1, SGF29, SHPRH,
SLF1, SMARCB1, SMARCC1, SMARCC2, SMARCD1, SMARCD2, SMARCE1, SNAI1, SPHK2, SS18, SS18L1, SSRP1, SUPT16H, SUPT20H, SUPT3H, SUPT7L, SUV39H1, SUZ12, SWI5, TADA1, TADA2A, TADA2B, TADA3, TAF10, TAF12,
TAF2, TAF5L, TAF6, TAF6L, TAF7, TAF9, TAF9B, TCF23, TCP1, TFPT, TNP1, TNP2, TONSL, TRNP1, UBA1, UBE2A, UCHL5, UHRF2, USP22, VPS72, WDR76, YEATS2, YEATS4, ZBTB18, ZC3H8,
ZNF512, ZNHIT1, ZZZ3
